Organism: Sus scrofa
Source: Gene Ontology annotations
Aspect: cellular component
Evidence codes: IBA biological aspect of ancestor; IEA electronic annotation

Genes annotated directly (1):
- BCL3 (BCL3 transcription coactivator): part of, IBA; IEA

GO term: Bcl3-Bcl10 complex
A protein complex containing Bcl3 and Bcl10, which forms when Akt1 is activated by TNF-alpha to phosphorylate Bcl10; the Bcl3-Bcl10 complex is translocated to the nucleus.
Identifier: GO:0032996
Parent terms: is a intracellular protein-containing complex
